Organism: Rattus norvegicus
Source: Gene Ontology annotations
Aspect: biological process
Evidence codes: IBA biological aspect of ancestor; IEA electronic annotation; ISO sequence orthology

Genes annotated directly (3):
- Blm (BLM RecQ like helicase): involved in, IEA; ISO
- Slx4 (SLX4 structure-specific endonuclease subunit): involved in, IEA; ISO
- Terf2 (telomeric repeat binding factor 2): involved in, IBA; IEA; ISO

Genes annotated directly: involved in, ISO (5):
- Pot1 (protection of telomeres 1)
- Recql4 (RecQ like helicase 4)
- Slx1b (SLX1 homolog B, structure-specific endonuclease subunit)
- Terf1 (telomeric repeat binding factor 1)
- Wrn (WRN RecQ like helicase)

GO term: telomeric D-loop disassembly
A telomere loop disassembly process that results in the disassembly of telomeric D-loops. A telomeric D-loop is a three-stranded DNA displacement loop that forms at the site where the telomeric 3' single-stranded DNA overhang (formed of the repeat sequence TTAGGG in mammals) is tucked back inside the double-stranded component of telomeric DNA molecule, thus forming a t-loop or telomeric-loop and protecting the chromosome terminus.
Identifier: GO:0061820
Parent terms: is a telomeric loop disassembly
